Smad9 (SMAD family member 9)
Mus musculus, RegNetwork

Targets (26):
- Bach1 (BTB and CNC homology 1, basic leucine zipper transcription factor 1)
- Bmpr1a (bone morphogenetic protein receptor, type 1A)
- Bmpr1b (bone morphogenetic protein receptor, type 1B)
- Bmpr2 (bone morphogenetic protein receptor type 2)
- Btg2 (BTG anti-proliferation factor 2)
- Ercc3 (excision repair cross-complementing rodent repair deficiency, complementation group 3)
- Gdf2 (growth differentiation factor 2)
- Gjb6 (gap junction protein, beta 6)
- Id1 (inhibitor of DNA binding 1, HLH protein)
- Id2 (inhibitor of DNA binding 2)
- Id3 (inhibitor of DNA binding 3)
- Id4 (inhibitor of DNA binding 4)
- Klf10 (Kruppel-like transcription factor 10)
- Mapk1 (mitogen-activated protein kinase 1)
- Mapk3 (mitogen-activated protein kinase 3)
- Mxi1 (MAX interactor 1, dimerization protein)
- Psmc3 (proteasome (prosome, macropain) 26S subunit, ATPase 3)
- Ski (ski proto-oncogene)
- Smad1 (SMAD family member 1)
- Smad4 (SMAD family member 4)
- Smad5 (SMAD family member 5)
- Smad6 (SMAD family member 6)
- Smad7 (SMAD family member 7)
- Smad9 (SMAD family member 9)
- Ube2d1 (ubiquitin-conjugating enzyme E2D 1)
- Zfyve16 (zinc finger, FYVE domain containing 16)
